Gene set: KEGG_MEDICUS_REFERENCE_TRANSLOCATION_OF_PHOSPHATIDYLSERINE_TO_THE_INNER_LEAFLET
Species: Homo sapiens
Database: MSigDB 2026.2.Hs, KEGG MEDICUS pathways
Description: Pathway Definition from KEGG: PtdSer(outer) -- flippase+CDC50A -> PtdSer(inner). Translocation of phosphatidylserine to the inner leaflet. Pathway ID: N01752. Pathway type: Reference. Pathway class: nt06535 Efferocytosis.
Exact source: N01752

Members (5):
ATP11A ATP11C ATP8A1 ATP8A2 CDC50A
